Organism: Xenopus tropicalis
Source: Alliance of Genome Resources disease annotations
Evidence codes: IEA electronic annotation

Associated genes (1):
- med12 (mediator complex subunit 12): implicated via orthology, IEA based on MED12 (Hsa)

Disease: syndromic X-linked intellectual disorder Lujan-Fryns-type
A syndromic X-linked intellectual disability that is characterized by a tall, marfanoid stature, distinct facial dysmorphism and behavioral problems and that has material basis in hemizygous mutation in the MED12 gene on chromosome Xq13. Opitz-Kaveggia syndrome is an allelic disorder with an overlapping phenotype.
Identifier: DOID:0080985
Synonyms: Lujan-Fryns syndrome; Lujan syndrome; Marfanoid habitus, mild general hypotonia, hypernasal voice, normal testicular size, and distinct craniofacial anomalies; MRXSLF; syndromic X-linked intellectual developmental disorder, Lujan-Fryns type; X-Linked Intellectual Deficit with Marfanoid Habitus
Parent terms: is a syndromic X-linked intellectual disability; is a X-linked recessive disease; is a Marfan syndrome; is a Craniofacial Abnormalities
